Organism: Homo sapiens
Source: GTRD 20.06 (part 2 of 7)
Method: at least one ChIP-seq meta-cluster of the factor in the promoter, -1000 to +100 bp from the transcription start site

Bound genes, continued:
CA3, CA4, CA5B, CA5BP1, CA7, CA8, CA9, CAAP1, CAB39, CAB39L, CABCOCO1, CABIN1, CABLES1, CABLES2, CABP1, CABP1-DT, CABP7, CABP7-DT, CABYR, CACFD1, CACHD1, CACNA1A, CACNA1B, CACNA1B-AS2, CACNA1D,
CACNA1E, CACNA1G, CACNA1G-AS1, CACNA1H, CACNA2D1, CACNA2D2, CACNA2D3, CACNA2D4, CACNB1, CACNB2, CACNB3, CACNB4, CACNG2, CACNG4, CACNG5, CACNG6, CACNG7, CACNG8, CACTIN, CACTIN-AS1, CACUL1, CACYBP, CACYBPP3, CADM1, CADM2,
CADM3, CADM4, CADPS2, CAGE1, CALB2, CALCA, CALCB, CALCOCO1, CALCOCO2, CALCR, CALD1, CALHM2, CALHM6, CALM1, CALM2, CALM3, CALML4, CALN1, CALR, CALR3, CALU, CALY, CAMK1, CAMK1D, CAMK1G,
CAMK2B, CAMK2D, CAMK2G, CAMK2N1, CAMK2N2, CAMK4, CAMKK1, CAMKK2, CAMKMT, CAMKV, CAMLG, CAMP, CAMSAP1, CAMSAP2, CAMSAP3, CAMTA1, CAMTA2, CAND1, CAND2, CANT1, CANX, CAP1, CAP1P2, CAP2, CAPG,
CAPN1, CAPN1-AS1, CAPN10, CAPN10-DT, CAPN11, CAPN12, CAPN14, CAPN15, CAPN2, CAPN5, CAPN7, CAPNS1, CAPRIN1, CAPRIN2, CAPS2, CAPZA1, CAPZA2, CAPZB, CARD10, CARD11, CARD14, CARD19, CARD8, CARD8-AS1, CARD9,
CARF, CARHSP1, CARHSP1-DT, CARM1, CARMIL1, CARMIL2, CARMIL3, CARNMT1, CARNS1, CARS1, CARS2, CASC2, CASC3, CASD1, CASK, CASKIN1, CASKIN2, CASP2, CASP3, CASP6, CASP7, CASP8, CASP8AP2, CASP9, CASR,
CAST, CASTOR1, CASTOR3P, CASZ1, CAT, CATIP-AS1, CATSPER1, CATSPER2P1, CATSPER2P2, CATSPER4, CATSPERD, CATSPERE, CATSPERG, CATSPERQ, CATSPERZ, CAV1, CAV2, CAV2-DT, CAVIN1, CAVIN3, CBARP, CBFA2T2, CBFA2T3, CBFB, CBL,
CBLB, CBLL1, CBLL1-AS1, CBLN1, CBLN2, CBLN3, CBR1, CBR3, CBR3-AS1, CBR4, CBX1, CBX2, CBX3, CBX3P2, CBX4, CBX5, CBX6, CBX7, CBX8, CBY1, CC2D1A, CC2D1B, CC2D2A, CC2D2B, CCAR1,
CCAR2, CCBE1, CCDC102A, CCDC102B, CCDC106, CCDC107, CCDC110, CCDC112, CCDC117, CCDC12, CCDC120, CCDC121, CCDC122, CCDC124, CCDC125, CCDC126, CCDC127, CCDC13, CCDC134, CCDC136, CCDC137, CCDC137P1, CCDC138, CCDC14, CCDC140,
CCDC142, CCDC144CP, CCDC146, CCDC148, CCDC149, CCDC150, CCDC152, CCDC154, CCDC157, CCDC159, CCDC160, CCDC163, CCDC169, CCDC169-SOHLH2, CCDC170, CCDC171, CCDC174, CCDC175, CCDC178, CCDC18, CCDC180, CCDC181, CCDC183, CCDC183-AS1, CCDC184,
CCDC185, CCDC186, CCDC187, CCDC191, CCDC194, CCDC197, CCDC22, CCDC24, CCDC25, CCDC28A, CCDC28A-AS1, CCDC28B, CCDC3, CCDC30, CCDC32, CCDC33, CCDC34, CCDC38, CCDC39-AS1, CCDC40, CCDC42, CCDC43, CCDC47, CCDC50, CCDC51,
CCDC57, CCDC59, CCDC6, CCDC61, CCDC62, CCDC63, CCDC66, CCDC68, CCDC69, CCDC7, CCDC71, CCDC71L, CCDC74A, CCDC74B, CCDC77, CCDC78, CCDC8, CCDC82, CCDC83, CCDC85A, CCDC85C, CCDC86, CCDC87, CCDC88A, CCDC88B,
CCDC88C, CCDC88C-DT, CCDC9, CCDC90B, CCDC91, CCDC92, CCDC92B, CCDC97, CCDC9B, CCER1, CCHCR1, CCK, CCKBR, CCL19, CCL27, CCL5, CCM2, CCM2L, CCN1, CCN2, CCN3, CCN5, CCNA1, CCNA2, CCNB1,
CCNB2, CCNB3, CCNC, CCND1, CCND2, CCND2-AS1, CCND3, CCNDBP1, CCNE1, CCNE2, CCNF, CCNG1, CCNG2, CCNH, CCNI, CCNI2, CCNJ, CCNJL, CCNK, CCNL1, CCNL2, CCNO, CCNO-DT, CCNQ, CCNT1,
CCNT2, CCNY, CCNYL1, CCNYL2, CCP110, CCPG1, CCR10, CCS, CCSAP, CCSER1, CCSER2, CCT2, CCT3, CCT4, CCT5, CCT6A, CCT6B, CCT6P1, CCT6P3, CCT7, CCT8, CCZ1P1, CD101-AS1, CD109, CD109-AS1,
CD151, CD164, CD164L2, CD177, CD19, CD200, CD22, CD24, CD244, CD247, CD248, CD27-AS1, CD274, CD276, CD2AP, CD2BP2, CD300A, CD300LB, CD300LG, CD302, CD320, CD33, CD37, CD38, CD4,
CD40, CD44, CD44-DT, CD46, CD46P1, CD47, CD5, CD55, CD58, CD59, CD6, CD63, CD63-AS1, CD7, CD70, CD72, CD79A, CD79B, CD81, CD81-AS1, CD82, CD83, CD8A, CD8B, CD8B2,
CD9, CD93, CD99, CD99L2, CD99P1, CDA, CDADC1, CDAN1, CDC123, CDC14A, CDC14B, CDC16, CDC20, CDC20-DT, CDC20B, CDC23, CDC25A, CDC25B, CDC25C, CDC26, CDC27, CDC34, CDC37, CDC37L1, CDC37L1-DT,
CDC40, CDC42, CDC42BPA, CDC42BPB, CDC42BPG, CDC42EP1, CDC42EP2, CDC42EP3, CDC42EP4, CDC42SE1, CDC42SE2, CDC45, CDC50A, CDC5L, CDC6, CDC7, CDC73, CDCA2, CDCA3, CDCA4, CDCA5, CDCA7, CDCA7L, CDCA7P1, CDCA8,
CDCP1, CDH1, CDH11, CDH13-AS2, CDH15, CDH16, CDH18, CDH2, CDH20, CDH22, CDH23, CDH24, CDH3, CDH3-AS1, CDH4, CDH4-AS2, CDH5, CDH6, CDH7, CDH8, CDHR1, CDHR2, CDHR3, CDHR5, CDIN1,
CDIP1, CDIPT, CDIPTOSP, CDK10, CDK11A, CDK11B, CDK12, CDK13, CDK14, CDK16, CDK17, CDK18, CDK19, CDK2, CDK20, CDK2AP1, CDK2AP2, CDK4, CDK5, CDK5R1, CDK5RAP1, CDK5RAP2, CDK5RAP3, CDK6, CDK6-AS1,
CDK7, CDK8, CDK9, CDKAL1, CDKL1, CDKL2, CDKL3, CDKL5, CDKN1A, CDKN1B, CDKN1C, CDKN2A, CDKN2AIP, CDKN2B, CDKN2B-AS1, CDKN2C, CDKN3, CDNF, CDO1, CDON, CDPF1, CDR2, CDR2-DT, CDRT15P3, CDS1,
CDS2, CDSN, CDT1, CDV3, CDX1, CDYL, CDYL-AS1, CDYL2, CEACAM1, CEACAM21, CEACAM4, CEACAM7, CEBPA, CEBPA-DT, CEBPB, CEBPB-AS1, CEBPE, CEBPG, CEBPZ, CEBPZOS, CECR2, CECR3, CELA3A, CELF1, CELF2,
CELF4, CELF5, CELF6, CELSR1, CELSR2, CELSR3, CEMIP, CEMIP2, CEMP1, CENATAC, CENPA, CENPB, CENPBD1P, CENPC, CENPCP1, CENPE, CENPF, CENPH, CENPI, CENPK, CENPL, CENPM, CENPN, CENPO, CENPP,
CENPQ, CENPS, CENPS-CORT, CENPT, CENPU, CENPV, CENPVL3, CENPW, CENPX, CEP104, CEP112, CEP120, CEP126, CEP128, CEP131, CEP135, CEP15, CEP152, CEP162, CEP164, CEP170, CEP170B, CEP19, CEP192, CEP250,
CEP290, CEP295, CEP41, CEP43, CEP44, CEP55, CEP57, CEP57L1, CEP63, CEP68, CEP70, CEP72, CEP76, CEP78, CEP83, CEP83-DT, CEP85, CEP85L, CEP89, CEP95, CEPT1, CERCAM, CERK, CERKL, CEROX1,
CERS1, CERS2, CERS4, CERS5, CERS6, CERT1, CES1, CES2, CES4A, CETN2, CETN3, CETN3-AS1, CETP, CFAP100, CFAP100-DT, CFAP119, CFAP144, CFAP157, CFAP161, CFAP184, CFAP20, CFAP206, CFAP20DC, CFAP210, CFAP221,
CFAP251, CFAP276, CFAP298, CFAP298-TCP10L, CFAP300, CFAP36, CFAP410, CFAP418, CFAP418-AS1, CFAP43, CFAP46, CFAP52, CFAP53, CFAP54, CFAP57, CFAP58, CFAP58-DT, CFAP61, CFAP65-AS1, CFAP68, CFAP69, CFAP73, CFAP74, CFAP77, CFAP90,
CFAP91, CFAP92, CFAP96, CFAP97, CFAP99, CFD, CFL1, CFL1P1, CFL2, CFLAR, CFTR, CGAS, CGB2, CGB7, CGGBP1, CGN, CGNL1, CGREF1, CGRRF1, CH25H, CHAC1, CHAD, CHAF1A, CHAF1B, CHAMP1,
CHAT, CHCHD1, CHCHD10, CHCHD2, CHCHD3, CHCHD4, CHCHD5, CHCHD6, CHCHD7, CHCT1, CHD1, CHD1L, CHD2, CHD3, CHD4, CHD5, CHD6, CHD7, CHD8, CHD9, CHDH, CHEK1, CHEK2, CHEK2P2, CHERP,
CHFR, CHGB, CHIC1, CHIC2, CHID1, CHIT1, CHKA, CHKB, CHKB-CPT1B, CHKB-DT, CHL1, CHLSN, CHM, CHML, CHMP1A, CHMP1B, CHMP2A, CHMP2B, CHMP3, CHMP4A, CHMP4C, CHMP5, CHMP6, CHMP7, CHN1,
CHN2, CHODL, CHORDC1, CHP1, CHP2, CHPF, CHPF2, CHPT1, CHRAC1, CHRD, CHRDL1, CHRDL2, CHRM1-AS1, CHRM3, CHRNA3, CHRNA4, CHRNA5, CHRNA7, CHRNB1, CHRNB4, CHROMR, CHST1, CHST10, CHST11, CHST12,
CHST13, CHST14, CHST15, CHST2, CHST3, CHST5, CHST6, CHST7, CHST8, CHST9, CHSY1, CHSY3, CHTF18, CHTF8, CHTOP, CHUK, CHURC1, CHURC1-FNTB, CIAO1, CIAO2A, CIAO2B, CIAO3, CIAPIN1, CIART, CIB2,
CIB4, CIBAR1, CIBAR1-DT, CIC, CIDEA, CIDEB, CIDECP1, CIITA, CILK1, CILP2, CIMAP1B, CIMAP3, CIMIP2B, CIMIP2C, CIMIP5, CIMIP6, CINP, CIP2A, CIPC, CIRBP, CIRSR, CISD1, CISD2, CISD3, CISH,
CISTR, CIT, CITED1, CITED2, CITED4, CIZ1, CKAP2, CKAP2-DT, CKAP2L, CKAP4, CKAP5, CKB, CKLF, CKLF-CMTM1, CKM, CKMT2, CKMT2-AS1, CKS1B, CKS2, CLASP1, CLASP2, CLASRP, CLBA1, CLCC1, CLCF1,
CLCN1, CLCN2, CLCN3, CLCN4, CLCN5, CLCN6, CLCN7, CLCNKA, CLCNKB, CLDN1, CLDN10, CLDN11, CLDN12, CLDN14, CLDN15, CLDN16, CLDN23, CLDN3, CLDN5, CLDN6, CLDN7, CLDN9, CLDND1, CLDND1-AS1, CLDND2,
CLEC11A, CLEC16A, CLEC2L, CLEC4OP, CLEC9A, CLGN, CLHC1, CLIC1, CLIC3, CLIC4, CLIC5, CLIC6, CLINT1, CLIP1, CLIP2, CLIP3, CLIP4, CLK1, CLK2, CLK3, CLK4, CLMB, CLMN, CLMP, CLN3,
CLN5, CLN6, CLN8, CLN8-AS1, CLNS1A, CLOCK, CLP1, CLPB, CLPP, CLPSL1, CLPSL2, CLPTM1, CLPTM1L, CLPX, CLSPN, CLSTN1, CLSTN2, CLSTN3, CLTA, CLTB, CLTC, CLTCL1, CLU, CLUH, CLUL1,
CLVS1, CLVS2, CLXN, CLYBL, CLYBL-AS2, CMAS, CMBL, CMC1, CMC2, CMC4, CMIP, CMKLR1, CMPK1, CMPK2, CMTM2, CMTM3, CMTM4, CMTM6, CMTM7, CMTM8, CMTR1, CMTR2, CMYA5, CNBD2, CNBP,
CNDP2, CNEP1R1, CNGA1, CNGA3, CNGA4, CNIH1, CNIH2, CNIH3, CNIH3-AS2, CNIH4, CNKSR1, CNKSR2, CNKSR3, CNMD, CNN1, CNN2, CNN3, CNNM2, CNNM3, CNNM4, CNOT1, CNOT10, CNOT11, CNOT12, CNOT2,
CNOT3, CNOT4, CNOT6, CNOT6L, CNOT7, CNOT8, CNOT9, CNP, CNPPD1, CNPY2, CNPY4, CNR1, CNRIP1, CNST, CNTD1, CNTFR, CNTLN, CNTN1, CNTN2, CNTN4, CNTN5, CNTNAP1, CNTNAP2, CNTNAP3B, CNTNAP3C,
CNTNAP5, CNTNAP5-DT, CNTRL, CNTROB, COA1, COA3, COA4, COA5, COA6, COA6-AS1, COA7, COA8, COASY, COBL, COBLL1, COCH, COG1, COG2, COG3, COG4, COG5, COG6, COG7, COG8, COIL,
COL11A1, COL11A2, COL12A1, COL13A1, COL14A1, COL15A1, COL16A1, COL17A1, COL18A1, COL19A1, COL1A1, COL1A2, COL20A1, COL21A1, COL23A1, COL24A1, COL25A1, COL25A1-DT, COL26A1, COL27A1, COL2A1, COL4A1, COL4A2, COL4A3, COL4A4,
COL4A5, COL4A6, COL5A1, COL5A3, COL6A1, COL6A2, COL6A4P1, COL7A1, COL8A1, COL8A2, COL9A1, COL9A2, COL9A3, COLCA1, COLEC11, COLEC12, COLGALT1, COLQ, COMMD1, COMMD10, COMMD2, COMMD3, COMMD3-BMI1, COMMD4, COMMD5,
COMMD5P1, COMMD6, COMMD7, COMMD8, COMMD9, COMP, COMT, COMTD1, COP1, COPA, COPB1, COPB2, COPB2-DT, COPE, COPG1, COPG2, COPRS, COPS3, COPS4, COPS5, COPS6, COPS7A, COPS7B, COPS8, COPS8-DT,
COPS9, COPZ1, COPZ2, COQ10A, COQ10B, COQ2, COQ3, COQ4, COQ5, COQ6, COQ7, COQ7-DT, COQ8A, COQ8B, COQ9, CORIN, CORO1A, CORO1B, CORO1C, CORO2A, CORO2B, CORO6, CORO7, CORO7-PAM16, COSMOC,
COTL1, COX10, COX10-DT, COX11, COX14, COX15, COX16, COX17, COX18, COX19, COX20, COX4I1, COX5A, COX5B, COX6A1, COX6B1, COX6B2, COX6C, COX7A1, COX7A2, COX7A2L, COX7C, COX8A, COX8CP1, COXFA4,
COXFA4L2, COXFA4L3, CPA1, CPAMD8, CPAP, CPB2-AS1, CPD, CPE, CPEB1, CPEB1-AS1, CPEB2, CPEB2-DT, CPEB3, CPEB4, CPED1, CPLANE1, CPLANE2, CPLX1, CPLX2, CPLX3, CPM, CPNE1, CPNE2, CPNE3, CPNE5,
CPNE7, CPNE8, CPNE9, CPOX, CPPED1, CPQ, CPSF1, CPSF2, CPSF3, CPSF4, CPSF6, CPSF7, CPT1A, CPT1B, CPT1C, CPT2, CPTP, CPVL, CPXM1, CPZ, CR1, CR1L, CR2, CR559946.1, CRABP1,
CRABP2, CRACD, CRACDL, CRACR2A, CRACR2B, CRADD, CRAMP1, CRAT, CRB2, CRB3, CRBN, CRCP, CREB1, CREB3, CREB3L1, CREB3L2, CREB3L4, CREB5, CREBBP, CREBL2, CREBRF, CREBZF, CREG2, CRELD1, CRELD2,
CREM, CRHR1, CRHR2, CRIM1, CRIM1-DT, CRIP1, CRIP2, CRIP3, CRIPT, CRIPTO, CRISP2, CRISPLD1, CRISPLD2, CRK, CRKL, CRLF1, CRLF3, CRLS1, CRMP1, CRNKL1, CROCC, CROCC2, CROCCP2, CROCCP3, CROT,
CRPPA, CRPPA-AS1, CRTAC1, CRTAP, CRTC1, CRTC2, CRTC3, CRTC3-AS1, CRY1, CRY2, CRYAB, CRYBA2, CRYBB1, CRYBB2P1, CRYBB3, CRYBG1, CRYBG2, CRYBG3, CRYGD, CRYGEP, CRYGN, CRYL1, CRYM, CRYZ, CRYZL1,
CRYZL2P, CRYZL2P-SEC16B, CS, CSAD, CSE1L, CSE1L-DT, CSF1, CSF2RB, CSF3, CSF3R, CSGALNACT1, CSGALNACT2, CSGALNACT2-DT, CSK, CSKMT, CSMD1, CSMD2, CSMD3, CSNK1A1, CSNK1D, CSNK1E, CSNK1G1, CSNK1G2, CSNK1G3, CSNK2A2,
CSNK2B, CSPG4, CSPG4P13, CSPG5, CSPP1, CSRNP1, CSRNP2, CSRP1, CSRP1-AS1, CSRP2, CST3, CST6, CST7, CSTB, CSTF1, CSTF2, CSTF3, CSTF3-DT, CSTPP1, CT62, CT66, CT70, CT75, CTAGE10P, CTAGE11P,
CTBP1, CTBP1-AS, CTBP1-DT, CTBP2, CTBP2P4, CTBS, CTC1, CTCF, CTDNEP1, CTDP1, CTDP1-DT, CTDSP1, CTDSP2, CTDSPL, CTDSPL2, CTF1, CTH, CTHRC1, CTIF, CTNNA1, CTNNA1-AS1, CTNNA2, CTNNAL1, CTNNB1, CTNNBIP1,
CTNNBL1, CTNND2, CTNS, CTPS1, CTPS2, CTR9, CTSA, CTSB, CTSC, CTSD, CTSF, CTSH, CTSL, CTSO, CTSV, CTSW, CTSZ, CTTN, CTTNBP2, CTTNBP2NL, CTU1, CTU2, CTXN1, CTXN2, CTXND1,
CUEDC1, CUEDC2, CUL1, CUL2, CUL3, CUL4A, CUL4B, CUL5, CUL7, CUL9, CUTA, CUTALP, CUTC, CUX1, CUX2, CWC15, CWC22, CWC25, CWC27, CWF19L1, CWH43, CXADR, CXCL1, CXCL12, CXCL14,
CXCL16, CXCL2, CXCL3, CXCL5, CXCL6, CXCR3, CXCR4, CXorf38, CXorf58, CXXC1, CXXC4, CXXC4-AS1, CXXC5, CXXC5-AS1, CYB561, CYB561A3, CYB561D1, CYB561D2, CYB5A, CYB5B, CYB5D1, CYB5D2, CYB5R1, CYB5R2, CYB5R3,
CYB5R4, CYB5R5, CYBA, CYBC1, CYBRD1, CYC1, CYCS, CYFIP1, CYFIP2, CYGB, CYLD, CYMP-AS1, CYP11A1, CYP1A1, CYP1B1, CYP1B1-AS1, CYP20A1, CYP24A1, CYP26A1, CYP26B1, CYP26C1, CYP27A1, CYP27B1, CYP27C1, CYP2A7,
CYP2AB1P, CYP2E1, CYP2J2, CYP2R1, CYP2S1, CYP2T1P, CYP2U1, CYP2U1-AS1, CYP2W1, CYP39A1, CYP46A1, CYP4F22, CYP4F36P, CYP4F8, CYP4V2, CYP4X1, CYP51A1, CYP51A1-AS1, CYP7B1, CYREN, CYRIA, CYRIB, CYS1, CYSRT1, CYSTM1,
CYTH1, CYTH2, CYTH3, CYTH4, CYTL1, CYYR1, CZIB, CZIB-DT, D2HGDH, DAAM1, DAAM2, DAB1, DAB2, DAB2IP, DACH1, DACH2, DACT1, DACT2, DACT3, DACT3-AS1, DAD1, DAG1, DAGLA, DAGLB, DALRD3,
DANCR, DAND5, DAO, DAP, DAP-DT, DAP3, DAPK1, DAPK2, DAPK3, DAPL1, DARS1, DARS1-AS1, DARS2, DAW1, DAXX, DAZAP1, DAZAP2, DBF4, DBF4B, DBH, DBI, DBIL5P, DBN1, DBNDD1, DBNDD2,
DBNL, DBP, DBT, DBX1, DBX2, DCAF1, DCAF11, DCAF12, DCAF12L2, DCAF13, DCAF15, DCAF16, DCAF17, DCAF4, DCAF5, DCAF6, DCAF7, DCAF8, DCAKD, DCBLD1, DCBLD2, DCC, DCDC1, DCDC2, DCDC2C,
DCHS1, DCHS2, DCK, DCLK1, DCLK2, DCLK3, DCLRE1A, DCLRE1B, DCLRE1C, DCP1A, DCP1B, DCP2, DCPH1, DCPS, DCTD, DCTN1, DCTN2, DCTN3, DCTN5, DCTN6, DCTN6-DT, DCTPP1, DCUN1D1, DCUN1D2, DCUN1D3,
DCUN1D4, DCUN1D5, DCXR, DCXR-DT, DDA1, DDAH1, DDAH2, DDB1, DDB2, DDHD1, DDHD1-DT, DDHD2, DDI2, DDIAS, DDIT3, DDIT4, DDIT4L, DDN, DDN-AS1, DDOST, DDR1, DDX1, DDX11, DDX11-AS1, DDX11L5,
DDX17, DDX18, DDX19A, DDX19A-DT, DDX19B, DDX21, DDX23, DDX24, DDX25, DDX27, DDX31, DDX39A, DDX39B, DDX39B-AS1, DDX3X, DDX3Y, DDX41, DDX42, DDX43, DDX46, DDX47, DDX49, DDX5, DDX50, DDX51,
DDX52, DDX54, DDX55, DDX56, DDX59, DDX59-AS1, DDX6, DDX60, DDX60L, DEAF1, DECR1, DECR2, DEDD, DEDD2, DEF6, DEF8, DEFB133, DEGS1, DEGS2, DEK, DELE1, DENND10, DENND11, DENND1A, DENND1B,
DENND1C, DENND2A, DENND2B, DENND2C, DENND2D, DENND3, DENND3-AS1, DENND4A, DENND4B, DENND4C, DENND5A, DENND5B, DENND5B-AS1, DENND6A, DENND6A-DT, DENND6B, DENR, DEPDC1, DEPDC1-AS1, DEPDC1B, DEPDC4, DEPDC5, DEPDC7, DEPP1, DERA,
DERL1, DERL2, DERL3, DES, DESI1, DESI2, DET1, DEUP1, DEXI, DFFA, DFFB, DFFBP1, DGAT1, DGAT2, DGAT2-DT, DGCR2, DGCR5-1, DGCR6L, DGCR8, DGKA, DGKB, DGKD, DGKE, DGKG, DGKH,
DGKI, DGKK, DGKQ, DGKZ, DGLUCY, DGUOK-AS1, DHCR24, DHCR7, DHCR7-DT, DHDDS, DHDH, DHFR, DHFR2, DHH-AS1, DHODH, DHPS, DHRS1, DHRS11, DHRS12, DHRS13, DHRS2, DHRS3, DHRS4, DHRS4-AS1, DHRS4L1,
DHRS4L2, DHRS7, DHRS7B, DHTKD1, DHX15, DHX16, DHX29, DHX30, DHX32, DHX33, DHX34, DHX35, DHX36, DHX38, DHX40, DHX57, DHX58, DHX8, DHX9, DIABLO, DIAPH1, DIAPH2, DIAPH3, DICER1, DICER1-AS1,
DIDO1, DIMT1, DIO1, DIO3, DIO3OS, DIP2A, DIP2B, DIP2C, DIP2C-AS1, DIP2C-AS2, DIPK1A, DIPK1B, DIPK1C, DIPK2A, DIRAS1, DIRAS2, DIRAS3, DIRC3, DIS3, DIS3L, DIS3L-AS1, DIS3L2, DISC1, DISP1, DISP2,
DISP3, DIXDC1, DKC1, DKFZP434A062, DKK1, DKK2, DKK3, DKKL1, DLAT, DLC1, DLD, DLEU2, DLEU7-AS1, DLG1, DLG1-AS1, DLG2, DLG3, DLG4, DLG5, DLGAP1, DLGAP2, DLGAP3, DLGAP4, DLGAP4-AS1, DLGAP5,
DLK1, DLK2, DLL1, DLL3, DLL4, DLST, DLX1, DLX2, DLX2-DT, DLX3, DLX4, DLX6, DMAC2, DMAC2L, DMAP1, DMC1, DMD, DMGDH, DMKN, DMPK, DMRT1, DMRT2, DMRT3, DMRTA1, DMRTA2,
DMTF1, DMTF1-AS1, DMTN, DMWD, DMXL1, DMXL2, DNA2, DNAAF1, DNAAF10, DNAAF11, DNAAF19, DNAAF3, DNAAF4, DNAAF4-CCPG1, DNAAF5, DNAAF6, DNAAF8, DNAAF9, DNAH10, DNAH11, DNAH12, DNAH14, DNAH17, DNAH2, DNAH3,
DNAH6, DNAH7, DNAH8, DNAH9, DNAI1, DNAI2, DNAI3, DNAI4, DNAI7, DNAJA1, DNAJA2, DNAJA2-DT, DNAJA3, DNAJA4, DNAJA4-DT, DNAJB1, DNAJB11, DNAJB12, DNAJB14, DNAJB2, DNAJB4, DNAJB5, DNAJB5-DT, DNAJB6, DNAJB9,
DNAJC1, DNAJC10, DNAJC11, DNAJC13, DNAJC14, DNAJC15, DNAJC17, DNAJC18, DNAJC19, DNAJC2, DNAJC21, DNAJC22, DNAJC24, DNAJC25, DNAJC25-GNG10, DNAJC27, DNAJC27-AS1, DNAJC28, DNAJC3, DNAJC3-DT, DNAJC30, DNAJC4, DNAJC5, DNAJC5G, DNAJC6,
DNAJC7, DNAJC8, DNAJC9, DNAJC9-AS1, DNAL1, DNAL4, DNASE1, DNASE1L1, DNASE1L2, DNER, DNLZ, DNM1, DNM1L, DNM1P46, DNM2, DNM3, DNMBP, DNMT1, DNMT3A, DNMT3B, DNPEP, DNPEP-AS1, DNPH1, DNTTIP1, DNTTIP2,
DOC2A, DOC2B, DOCK1, DOCK10, DOCK11, DOCK2, DOCK3, DOCK4, DOCK5, DOCK6, DOCK7, DOCK7-DT, DOCK8, DOCK9, DOHH, DOK1, DOK2, DOK3, DOK4, DOK5, DOK6, DOK7, DOLK, DOLPP1, DONSON,
DOP1B, DOT1L, DOT1L-AS1, DPAGT1, DPCD, DPEP1, DPEP2, DPF1, DPF2, DPF3, DPH1, DPH2, DPH3, DPH5, DPH5-DT, DPH6, DPH6-DT, DPH7, DPM1, DPM2, DPM3, DPP10, DPP10-AS1, DPP3, DPP4,
DPP6, DPP7, DPP8, DPP9, DPY19L1, DPY19L2, DPY19L2P1, DPY19L2P2, DPY19L2P3, DPY19L2P4, DPY19L2P5, DPY19L3, DPY19L3-DT, DPY19L4, DPY30, DPYD, DPYSL2, DPYSL3, DPYSL4, DPYSL5, DR1, DRAM1, DRAM2, DRAP1, DRAXIN,
DRC1, DRC10, DRC11, DRC3, DRC4, DRC5, DRC7, DRC8, DRC9, DRD1, DRD2, DRD4, DRD5, DRG1, DRG1P2, DRG2, DRGX, DROSHA, DSC2, DSC3, DSCAM, DSCAML1, DSCC1, DSCR9, DSE,
DSEL, DSEL-AS1, DSG2, DSN1, DSP, DSP-AS1, DST, DSTN, DSTYK, DTD1, DTD2, DTL, DTNA, DTNB, DTNBP1, DTWD1, DTWD2, DTX1, DTX2, DTX3, DTX3L, DTX4, DTYMK, DUBR, DUOX1,
DUOX2, DUOXA1, DUOXA2, DUS1L, DUS2, DUS3L, DUS4L, DUSP1, DUSP10, DUSP11, DUSP12, DUSP13B, DUSP14, DUSP15, DUSP16, DUSP18, DUSP19, DUSP2, DUSP22, DUSP23, DUSP26, DUSP28, DUSP3, DUSP4, DUSP5,
DUSP6, DUSP7, DUSP8, DUSP9, DUT, DUT-AS1, DUX4L17, DUX4L18, DUX4L26, DUX4L34, DUX4L37, DVL1, DVL2, DVL3, DXO, DYDC1, DYDC2, DYM, DYNC1H1, DYNC1I1, DYNC1I2, DYNC1LI1, DYNC1LI2, DYNC1LI2-DT, DYNC2H1,
DYNC2I1, DYNC2I2, DYNC2LI1, DYNLL1, DYNLL2-DT, DYNLRB1, DYNLRB2, DYNLT1, DYNLT2, DYNLT2B, DYNLT3, DYNLT5, DYRK1A, DYRK1B, DYRK2, DYRK3, DYRK3-AS1, DYRK4, DYSF, DZANK1, DZIP1, DZIP1L, DZIP3, E2F1, E2F2,
E2F3, E2F4, E2F5, E2F6, E2F7, E2F8, E4F1, EAF1, EAF2, EARS2, EBAG9, EBF1, EBF2, EBF3, EBF4, EBLN3P, EBNA1BP2, EBP, EBPL, ECD, ECE1, ECE2, ECEL1, ECEL1P2, ECH1,
ECHDC1, ECHDC2, ECHDC3, ECHS1, ECI1, ECI2, ECI2-DT, ECPAS, ECRG4, ECSIT, ECT2, ECT2L, EDA, EDAR, EDARADD, EDC3, EDC4, EDEM1, EDEM3, EDF1, EDIL3, EDIL3-DT, EDN1, EDN2, EDN3,
EDNRB, EDRF1, EDRF1-DT, EEA1, EED, EEF1A1, EEF1A1P23, EEF1A2, EEF1AKMT1, EEF1AKMT2, EEF1AKMT3, EEF1B2, EEF1D, EEF1E1, EEF1G, EEF2, EEF2K, EEF2KMT, EEFSEC, EEIG1, EEIG2, EEPD1, EFCAB10, EFCAB11, EFCAB12,
EFCAB13, EFCAB14, EFCAB5, EFCAB6, EFCAB6-DT, EFCAB7, EFCC1, EFEMP1, EFEMP2, EFHB, EFHC1, EFHC2, EFHD1, EFHD2, EFL1, EFNA1, EFNA2, EFNA3, EFNA4, EFNA4-EFNA3, EFNA5, EFNB1, EFNB2, EFNB3, EFR3B,
EFS, EFTUD2, EGF, EGFL6, EGFL7, EGFLAM, EGFR, EGLN1, EGLN2, EGLN3, EGR1, EGR2, EGR3, EGR4, EHBP1, EHBP1-AS1, EHBP1L1, EHD1, EHD2, EHD3, EHD4, EHHADH, EHMT1, EHMT2, EI24,
EID1, EIF1, EIF1AD, EIF1AX, EIF1B, EIF2A, EIF2AK1, EIF2AK2, EIF2AK3-DT, EIF2AK4, EIF2B1, EIF2B2, EIF2B3, EIF2B4, EIF2B5, EIF2D, EIF2S1, EIF2S2, EIF2S3, EIF3A, EIF3B, EIF3D, EIF3E, EIF3F, EIF3G,
EIF3H, EIF3I, EIF3J, EIF3J-DT, EIF3K, EIF3L, EIF3M, EIF4A1, EIF4A2, EIF4A3, EIF4B, EIF4E, EIF4E1B, EIF4E2, EIF4E3, EIF4EBP1, EIF4EBP2, EIF4ENIF1, EIF4G1, EIF4G2, EIF4G3, EIF4H, EIF5, EIF5A, EIF5A2,
EIF5B, EIF6, EIPR1, ELAC1, ELAC2, ELANE, ELAPOR1, ELAPOR2, ELAVL1, ELAVL2, ELAVL3, ELF1, ELF2, ELF4, ELFN1-AS1, ELFN2, ELK1, ELK3, ELK4, ELL, ELL2, ELL3, ELMO1, ELMO2, ELMOD1,
ELMOD2, ELMOD3, ELN, ELOA, ELOA-AS1, ELOB, ELOC, ELOF1, ELOVL1, ELOVL2, ELOVL2-AS1, ELOVL3, ELOVL4, ELOVL5, ELOVL6, ELOVL7, ELP1, ELP2, ELP3, ELP4, ELP5, ELP6, EMB, EMBP1, EMC1,
EMC1-AS1, EMC10, EMC2, EMC3, EMC4, EMC6, EMC7, EMC8, EMC9, EMD, EME1, EME2, EMG1, EMG1-1, EMID1, EMILIN1, EMILIN2, EMILIN3, EML1, EML2, EML2-AS1, EML3, EML4, EML5, EML6,
EMP2, EMP3, EMSY, EMSY-DT, EMX1, EMX2, EMX2OS, EN1, EN2, EN2-DT, ENAH, ENC1, ENDOD1, ENDOG, ENDOU, ENDOV, ENG, ENGASE, ENHO, ENKD1, ENKUR, ENO1, ENO1-AS1, ENO2, ENO3,
ENO4, ENOPH1, ENOSF1, ENOX1, ENOX2, ENPP1, ENPP2, ENPP3, ENPP5, ENPP7, ENSA, ENSG00000004866, ENSG00000063587, ENSG00000064489, ENSG00000100101, ENSG00000103200, ENSG00000103472, ENSG00000105793, ENSG00000105889, ENSG00000106540, ENSG00000111671, ENSG00000111780, ENSG00000111850, ENSG00000112541, ENSG00000115239,
ENSG00000116957, ENSG00000118976, ENSG00000119812, ENSG00000120709, ENSG00000122872, ENSG00000124224, ENSG00000124593, ENSG00000125514, ENSG00000130703, ENSG00000133961, ENSG00000137843, ENSG00000139323, ENSG00000140650, ENSG00000141858, ENSG00000141979, ENSG00000142539, ENSG00000144455, ENSG00000144785, ENSG00000145075, ENSG00000145391, ENSG00000145979, ENSG00000148362, ENSG00000149557, ENSG00000151067, ENSG00000151327,
ENSG00000152926, ENSG00000154874, ENSG00000156273, ENSG00000158169, ENSG00000158747, ENSG00000159216, ENSG00000159239, ENSG00000159247, ENSG00000159712, ENSG00000162840, ENSG00000163602, ENSG00000164053, ENSG00000164616, ENSG00000165121, ENSG00000166104, ENSG00000166848, ENSG00000166984, ENSG00000167774, ENSG00000167807, ENSG00000168852, ENSG00000169084, ENSG00000169093, ENSG00000170919, ENSG00000171570, ENSG00000171714,
ENSG00000172014, ENSG00000173366, ENSG00000174028, ENSG00000174403, ENSG00000174840, ENSG00000175170, ENSG00000175741, ENSG00000176124, ENSG00000176222, ENSG00000176700, ENSG00000176752, ENSG00000176882, ENSG00000176912, ENSG00000176933, ENSG00000176998, ENSG00000177173, ENSG00000177261, ENSG00000177418, ENSG00000177738, ENSG00000177770, ENSG00000177822, ENSG00000178636, ENSG00000178734, ENSG00000178882, ENSG00000179082,
ENSG00000179277, ENSG00000179342, ENSG00000179967, ENSG00000180071, ENSG00000180385, ENSG00000180867, ENSG00000181101, ENSG00000181135, ENSG00000181222, ENSG00000181741, ENSG00000182057, ENSG00000182230, ENSG00000182257, ENSG00000182347, ENSG00000182621, ENSG00000183308, ENSG00000183514, ENSG00000183674, ENSG00000183929, ENSG00000184012, ENSG00000184220, ENSG00000184414, ENSG00000185168, ENSG00000185638, ENSG00000185960,
ENSG00000186047, ENSG00000186184, ENSG00000186301, ENSG00000186369, ENSG00000186448, ENSG00000186493, ENSG00000186854, ENSG00000187952, ENSG00000188002, ENSG00000188086, ENSG00000188185, ENSG00000188223, ENSG00000188365, ENSG00000188646, ENSG00000196096, ENSG00000196295, ENSG00000196605, ENSG00000196741, ENSG00000196826, ENSG00000196951, ENSG00000197099, ENSG00000197182, ENSG00000197536, ENSG00000197912, ENSG00000197943,
ENSG00000198106, ENSG00000198211, ENSG00000198454, ENSG00000198526, ENSG00000198788, ENSG00000198948, ENSG00000200084, ENSG00000202360, ENSG00000203307, ENSG00000203321, ENSG00000203414, ENSG00000203441, ENSG00000203497, ENSG00000203546, ENSG00000203706, ENSG00000203709, ENSG00000203761, ENSG00000203804, ENSG00000204003, ENSG00000204055, ENSG00000204060, ENSG00000204121, ENSG00000204352, ENSG00000204529, ENSG00000204685,
ENSG00000204791, ENSG00000204860, ENSG00000205018, ENSG00000205100, ENSG00000205361, ENSG00000205534, ENSG00000205622, ENSG00000205716, ENSG00000205794, ENSG00000206120, ENSG00000206145, ENSG00000206168, ENSG00000206417, ENSG00000206549, ENSG00000206828, ENSG00000212127, ENSG00000213082, ENSG00000213126, ENSG00000213160, ENSG00000213184, ENSG00000213204, ENSG00000213297, ENSG00000213368, ENSG00000213386, ENSG00000213409,
ENSG00000213438, ENSG00000213543, ENSG00000213612, ENSG00000213724, ENSG00000213730, ENSG00000213740, ENSG00000213763, ENSG00000213770, ENSG00000213866, ENSG00000213888, ENSG00000213904, ENSG00000213999, ENSG00000214077, ENSG00000214106, ENSG00000214145, ENSG00000214189, ENSG00000214265, ENSG00000214301, ENSG00000214330, ENSG00000214347, ENSG00000214369, ENSG00000214439, ENSG00000214546, ENSG00000214559, ENSG00000214796,
ENSG00000214826, ENSG00000215006, ENSG00000215067, ENSG00000215105, ENSG00000215154, ENSG00000215237, ENSG00000215297, ENSG00000215440, ENSG00000215447, ENSG00000215448, ENSG00000215452, ENSG00000215464, ENSG00000215478, ENSG00000215483, ENSG00000215572, ENSG00000215734, ENSG00000215790, ENSG00000215838, ENSG00000215878, ENSG00000216775, ENSG00000217416, ENSG00000217643, ENSG00000217801, ENSG00000217862, ENSG00000218018,
ENSG00000218502, ENSG00000218586, ENSG00000218672, ENSG00000219681, ENSG00000219682, ENSG00000219891, ENSG00000219926, ENSG00000220583, ENSG00000220804, ENSG00000221990, ENSG00000222439, ENSG00000223401, ENSG00000223403, ENSG00000223473, ENSG00000223475, ENSG00000223478, ENSG00000223485, ENSG00000223495, ENSG00000223508, ENSG00000223519, ENSG00000223539, ENSG00000223544, ENSG00000223559, ENSG00000223612, ENSG00000223635,
ENSG00000223653, ENSG00000223669, ENSG00000223714, ENSG00000223723, ENSG00000223725, ENSG00000223734, ENSG00000223745, ENSG00000223749, ENSG00000223768, ENSG00000223791, ENSG00000223799, ENSG00000223804, ENSG00000223813, ENSG00000223896, ENSG00000223935, ENSG00000224032, ENSG00000224040, ENSG00000224043, ENSG00000224063, ENSG00000224066, ENSG00000224078, ENSG00000224079, ENSG00000224086, ENSG00000224110, ENSG00000224128,
ENSG00000224157, ENSG00000224167, ENSG00000224277, ENSG00000224307, ENSG00000224311, ENSG00000224318, ENSG00000224321, ENSG00000224334, ENSG00000224337, ENSG00000224358, ENSG00000224361, ENSG00000224415, ENSG00000224418, ENSG00000224441, ENSG00000224467, ENSG00000224505, ENSG00000224540, ENSG00000224614, ENSG00000224616, ENSG00000224647, ENSG00000224680, ENSG00000224713, ENSG00000224732, ENSG00000224758, ENSG00000224786,
ENSG00000224806, ENSG00000224807, ENSG00000224886, ENSG00000224897, ENSG00000224988, ENSG00000225039, ENSG00000225122, ENSG00000225138, ENSG00000225156, ENSG00000225173, ENSG00000225194, ENSG00000225205, ENSG00000225216, ENSG00000225253, ENSG00000225264, ENSG00000225302, ENSG00000225386, ENSG00000225398, ENSG00000225407, ENSG00000225422, ENSG00000225446, ENSG00000225506, ENSG00000225510, ENSG00000225511, ENSG00000225513,
ENSG00000225675, ENSG00000225690, ENSG00000225693, ENSG00000225720, ENSG00000225727, ENSG00000225742, ENSG00000225774, ENSG00000225806, ENSG00000225813, ENSG00000225850, ENSG00000225857, ENSG00000225864, ENSG00000225870, ENSG00000225880, ENSG00000225905, ENSG00000225914, ENSG00000225938, ENSG00000225975, ENSG00000225979, ENSG00000225981, ENSG00000226036, ENSG00000226054, ENSG00000226074, ENSG00000226200, ENSG00000226212,
ENSG00000226314, ENSG00000226330, ENSG00000226355, ENSG00000226356, ENSG00000226386, ENSG00000226419, ENSG00000226425, ENSG00000226435, ENSG00000226445, ENSG00000226465, ENSG00000226507, ENSG00000226510, ENSG00000226549, ENSG00000226553, ENSG00000226564, ENSG00000226580, ENSG00000226644, ENSG00000226659, ENSG00000226683, ENSG00000226745, ENSG00000226747, ENSG00000226767, ENSG00000226803, ENSG00000226819, ENSG00000226853,
ENSG00000226856, ENSG00000226863, ENSG00000226864, ENSG00000226886, ENSG00000226912, ENSG00000226944, ENSG00000226954, ENSG00000226986, ENSG00000227001, ENSG00000227014, ENSG00000227018, ENSG00000227028, ENSG00000227036, ENSG00000227087, ENSG00000227110, ENSG00000227141, ENSG00000227175, ENSG00000227195, ENSG00000227242, ENSG00000227262, ENSG00000227295, ENSG00000227313, ENSG00000227397, ENSG00000227398, ENSG00000227438,
ENSG00000227468, ENSG00000227492, ENSG00000227508, ENSG00000227540, ENSG00000227543, ENSG00000227671, ENSG00000227709, ENSG00000227713, ENSG00000227766, ENSG00000227775, ENSG00000227799, ENSG00000227817, ENSG00000227910, ENSG00000227946, ENSG00000227953, ENSG00000227959, ENSG00000228015, ENSG00000228043, ENSG00000228055, ENSG00000228132, ENSG00000228158, ENSG00000228167, ENSG00000228175, ENSG00000228201, ENSG00000228262

Factor: KDM2B (lysine demethylase 2B)
